Organism: Drosophila melanogaster
Source: Gene Ontology annotations
Aspect: biological process
Evidence codes: IMP mutant phenotype

Genes annotated directly (5):
- Cks30A (Cyclin-dependent kinase subunit 30A): involved in, IMP PMID:16170306
- Klp10A (Kinesin-like protein at 10A): involved in, IMP PMID:18250200
- gammaTub37C (gamma-Tubulin at 37C): involved in, IMP PMID:21852952
- Grip71 (Grip71): involved in, IMP PMID:23213433
- nod (no distributive disjunction): involved in, IMP PMID:1740471

GO term: spindle assembly involved in female meiosis I
The aggregation, arrangement and bonding together of a set of components to form the spindle during meiosis I of a meiotic cell cycle in females. An example of this is found in Drosophila melanogaster.
Identifier: GO:0007057
Parent terms: is a spindle assembly involved in female meiosis; part of female meiosis I
